Organism: Homo sapiens
Source: Probes & Drugs

Targets (5):
- CYP1A2 (cytochrome P450 family 1 subfamily A member 2): biochemical pActivity 4.7
- CYP3A4 (cytochrome P450 family 3 subfamily A member 4): biochemical pActivity 5.15
- CYP2D6 (cytochrome P450 family 2 subfamily D member 6 (gene/pseudogene)): biochemical pActivity 4.4
- CYP2C19 (cytochrome P450 family 2 subfamily C member 19): biochemical pActivity 4.7
- CYP2C9 (cytochrome P450 family 2 subfamily C member 9): biochemical pActivity 5.5

Compound: PD234042
